positive regulation of heterochromatin assembly (GO:0031453)
Drosophila melanogaster, FlyEnrichr library GO Biological Process 2018

Set type: genes annotated to a Gene Ontology biological process

Genes (9):
Atf-2, Bap60, hop, htt, mle, pgc, Stat92E, Su(var)205, Su(var)3-7
